Organism: Homo sapiens
Source: Harmonizome dataset GO Biological Process Annotations 2015
Set type: biological process

Genes (22):
- UBE2NL (ubiquitin conjugating enzyme E2 N like (gene/pseudogene))
- MSH2 (mutS homolog 2)
- NEXMIF (neurite extension and migration factor)
- UBE2V2 (ubiquitin conjugating enzyme E2 V2)
- DTL (denticleless E3 ubiquitin protein ligase adapter)
- HLTF (helicase like transcription factor)
- WDR33 (WD repeat domain 33)
- REV3L (REV3 like, DNA directed polymerase zeta catalytic subunit)
- REV1 (REV1 DNA directed polymerase)
- VCP (valosin containing protein)
- FAAP20 (FA core complex associated protein 20)
- SPRTN (SprT-like N-terminal domain)
- POLH (DNA polymerase eta)
- PRIMPOL (primase and DNA directed polymerase)
- BRCA1 (BRCA1 DNA repair associated)
- POLN (DNA polymerase nu)
- UBE2B (ubiquitin conjugating enzyme E2 B)
- PCLAF (PCNA clamp associated factor)
- UBE2N (ubiquitin conjugating enzyme E2 N)
- PCNA (proliferating cell nuclear antigen)
- UBE2A (ubiquitin conjugating enzyme E2 A)
- POLE2 (DNA polymerase epsilon 2, accessory subunit)

Gene list: postreplication repair
The conversion of DNA-damage induced single-stranded gaps into large molecular weight DNA after replication. Includes pathways that remove replication-blocking lesions in conjunction with DNA replication. (Gene Ontology, GO_0006301)
Link: http://amigo.geneontology.org/amigo/term/GO:0006301
